Relations of Homo sapiens TANGO2 in curated interaction databases, through Pathway Commons

TANGO2 interacts with ADSS2 (BioGRID) [PMID 26344197]; APEX1 (BioGRID) [PMID 28986522]; BPNT1 (BioGRID) [PMID 26344197]; CAT (BioGRID) [PMID 26344197]; CFL1 (BioGRID) [PMID 26344197]; DPP3 (BioGRID) [PMID 26344197]; ELAVL1 (BioGRID) [PMID 19322201]; G6PD (BioGRID) [PMID 26344197]; GAPDH (BioGRID) [PMID 26344197]; GNPDA1 (BioGRID) [PMID 26344197]; HNRNPL (BioGRID) [PMID 28611215]; HSPD1 (BioGRID) [PMID 26344197]; LCMT1 (BioGRID) [PMID 26344197]; MAP4K5 (BioGRID) [PMID 35831314]; NUTF2 (BioGRID) [PMID 26344197]; PEPD (BioGRID) [PMID 26344197]; PNLIPRP2 (BioGRID) [PMID 22939629]; PNPO (BioGRID) [PMID 26344197]; PPA2 (BioGRID) [PMID 26344197]; PPIF (BioGRID) [PMID 26344197]; PRDX1 (BioGRID) [PMID 26344197]; PRNP (IntAct/BioGRID) [PMID 29791485]; QDPR (BioGRID) [PMID 26344197]; SCO2 (BioGRID) [PMID 22939629]; SH3GL2 (IntAct/BioGRID) [PMID 26186194, 28514442, 33961781].
TANGO2 interacts with SOD1 (BioGRID) [PMID 26344197]; YTHDC1 (BioGRID) [PMID 34048709].